microRNA set: zymogen granule
Species: Mus musculus
Database: miEAA, miRPathDB GO Cellular component mature

microRNAs (5):
mmu-miR-434-3p, mmu-miR-675-3p, mmu-miR-5119, mmu-miR-126a-5p, mmu-miR-27a-5p
